Organism: Homo sapiens
Source: MSigDB 2026.2.Hs, Human Phenotype Ontology

Members (28):
- AIRE (autoimmune regulator)
- ARMC5 (armadillo repeat containing 5)
- ATP6V1B2 (ATPase H+ transporting V1 subunit B2)
- ATRX (ATRX chromatin remodeler)
- BRAF (B-Raf proto-oncogene, serine/threonine kinase)
- CACNA1D (calcium voltage-gated channel subunit alpha1 D)
- CDH23 (cadherin related 23)
- CLCN2 (chloride voltage-gated channel 2)
- CYP11B1 (cytochrome P450 family 11 subfamily B member 1)
- CYP11B2 (cytochrome P450 family 11 subfamily B member 2)
- CYP17A1 (cytochrome P450 family 17 subfamily A member 1)
- CYP21A2 (cytochrome P450 family 21 subfamily A member 2)
- GNAS (GNAS complex locus)
- H6PD (hexose-6-phosphate dehydrogenase/glucose 1-dehydrogenase)
- HSD11B1 (hydroxysteroid 11-beta dehydrogenase 1)
- HSD3B2 (hydroxy-delta-5-steroid dehydrogenase, 3 beta- and steroid delta-isomerase 2)
- KCNJ5 (potassium inwardly rectifying channel subfamily J member 5)
- KDM1A (lysine demethylase 1A)
- NR3C1 (nuclear receptor subfamily 3 group C member 1)
- PDE8B (phosphodiesterase 8B)
- POR (cytochrome p450 oxidoreductase)
- PRKACA (protein kinase cAMP-activated catalytic subunit alpha)
- PRKAR1A (protein kinase cAMP-dependent type I regulatory subunit alpha)
- STAR (steroidogenic acute regulatory protein)
- TBC1D24 (TBC1 domain family member 24)
- TP53 (tumor protein p53)
- USP48 (ubiquitin specific peptidase 48)
- USP8 (ubiquitin specific peptidase 8)

Set: HP_ADRENAL_HYPERPLASIA
Adrenal hyperplasia. Enlargement of the adrenal gland. [https://orcid.org/0000-0002-0538-4547]
Exact source: HP:0008221
